Organism: Pseudomonas aeruginosa PAO1
Source: Gene Ontology annotations
Aspect: molecular function
Evidence codes: IEA electronic annotation

Genes annotated directly (1):
- PA3806: enables, IEA

GO term: tRNA (adenine(37)-C2)-methyltransferase activity
Catalysis of the reaction: adenosine37 in tRNA + 2 reduced [2Fe-2S]-[ferredoxin] + 2 S-adenosyl-L-methionine = 2-methyladenosine37 in tRNA + 5'-deoxyadenosine + L-methionine + 2 oxidized [2Fe-2S]-[ferredoxin] + S-adenosyl-L-homocysteine.
Identifier: GO:0002935
Synonyms: tRNA (adenine(37)-C(2))-methyltransferase activity; tRNA (adenosine(37)-C2-)-methyltransferase activity
Parent terms: is a C-methyltransferase activity; is a tRNA (adenine) methyltransferase activity
